Hypoparathyroidism
Homo sapiens, Human Phenotype Ontology gene annotations

A condition caused by a deficiency of parathyroid hormone characterized by hypocalcemia and hyperphosphatemia.

Identifier: HP:0000829
Synonyms: Decreased parathyroid hormone secretion; Low parathyroid hormone
Parent terms: is a Abnormality of the parathyroid physiology
Child terms with annotated genes: Congenital hypoparathyroidism (3); Autoimmune hypoparathyroidism (1)

Genes with this phenotype in their diseases (50):
- HIRA (histone cell cycle regulator): 22q11.2 deletion syndrome (ORPHA:567, frequent)
- RRM2B (ribonucleotide reductase regulatory TP53 inducible subunit M2B): Kearns-Sayre syndrome (ORPHA:480, occasional)
- MT-TF (mitochondrially encoded tRNA phenylalanine): MELAS (ORPHA:550, very rare)
- CHD7 (chromodomain helicase DNA binding protein 7): CHARGE syndrome (OMIM:214800, 1/3)
- UFD1 (ubiquitin recognition factor in ER associated degradation 1): 22q11.2 deletion syndrome (ORPHA:567, frequent)
- MPV17 (mitochondrial inner membrane protein MPV17): mitochondrial DNA depletion syndrome 6 (hepatocerebral type) (OMIM:256810, 3/24)
- SEC24C (SEC24 homolog C, COPII component): 22q11.2 deletion syndrome (ORPHA:567, frequent)
- MT-TL1 (mitochondrially encoded tRNA leucine 1 (UUA/G)): MELAS (ORPHA:550, very rare); Kearns-Sayre syndrome (ORPHA:480, occasional)
- MT-TQ (mitochondrially encoded tRNA glutamine): MELAS (ORPHA:550, very rare)
- HADHB (hydroxyacyl-CoA dehydrogenase trifunctional multienzyme complex subunit beta): Mitochondrial trifunctional protein deficiency (ORPHA:746, occasional)
- TBX1 (T-box transcription factor 1): 22q11.2 deletion syndrome (ORPHA:567, frequent); velocardiofacial syndrome (OMIM:192430, 3/38)
- PIGT (phosphatidylinositol glycan anchor biosynthesis class T): Intellectual disability-seizures-hypophosphatasia-ophthalmic-skeletal anomalies syndrome (ORPHA:369837, occasional)
- JMJD1C (jumonji domain containing 1C): 22q11.2 deletion syndrome (ORPHA:567, frequent)
- GATA3 (GATA binding protein 3): Hypoparathyroidism-sensorineural deafness-renal disease syndrome (ORPHA:2237, obligate); hypoparathyroidism-deafness-renal disease syndrome (OMIM:146255, 170/182)
- DGCR8 (DGCR8 microprocessor complex subunit): velocardiofacial syndrome (OMIM:192430, 3/38)
- HADHA (hydroxyacyl-CoA dehydrogenase trifunctional multienzyme complex subunit alpha): Mitochondrial trifunctional protein deficiency (ORPHA:746, occasional)
- MT-TS2 (mitochondrially encoded tRNA serine 2 (AGU/C)): MELAS (ORPHA:550, very rare)
- IRX5 (iroquois homeobox 5): craniofacial dysplasia - osteopenia syndrome (OMIM:611174, 1/3)
- MT-ND1 (mitochondrially encoded NADH dehydrogenase 1): MELAS (ORPHA:550, very rare)
- NKX2-1 (NK2 homeobox 1): Brain-lung-thyroid syndrome (ORPHA:209905, very rare)
- KDM6A (lysine demethylase 6A): Kabuki syndrome 1 (OMIM:147920, 4/4)
- PTH (parathyroid hormone): hypoparathyroidism, familial isolated 1 (OMIM:146200, 2/2)
- FAM111A (FAM111 trypsin like peptidase A): autosomal dominant Kenny-Caffey syndrome (OMIM:127000)
- MT-CO1 (mitochondrially encoded cytochrome c oxidase I): MELAS (ORPHA:550, very rare)
- GP1BB (glycoprotein Ib platelet subunit beta): 22q11.2 deletion syndrome (ORPHA:567, frequent)
- COL4A3 (collagen type IV alpha 3 chain): X-linked Alport syndrome (OMIM:301050)
- MT-TW (mitochondrially encoded tRNA tryptophan): MELAS (ORPHA:550, very rare)
- DGCR6 (DiGeorge syndrome critical region gene 6): velocardiofacial syndrome (OMIM:192430, 3/38)
- COL4A4 (collagen type IV alpha 4 chain): X-linked Alport syndrome (OMIM:301050)
- DGCR2 (DiGeorge syndrome critical region gene 2): velocardiofacial syndrome (OMIM:192430, 3/38)
- MT-ND4 (mitochondrially encoded NADH dehydrogenase 4): MELAS (ORPHA:550, very rare)
- MT-TS1 (mitochondrially encoded tRNA serine 1 (UCN)): MELAS (ORPHA:550, very rare)
- AIRE (autoimmune regulator): autoimmune polyendocrine syndrome type 1 (OMIM:240300, 121/136); Autoimmune polyendocrinopathy type 1 (ORPHA:3453, very frequent)
- MT-TH (mitochondrially encoded tRNA histidine): MELAS (ORPHA:550, very rare)
- MT-CO3 (mitochondrially encoded cytochrome c oxidase III): MELAS (ORPHA:550, very rare)
- TBX2 (T-box transcription factor 2): vertebral anomalies and variable endocrine and T-cell dysfunction (OMIM:618223, 1/4)
- ESS2 (ess-2 spliceosome associated protein): velocardiofacial syndrome (OMIM:192430, 3/38)
- KMT2D (lysine methyltransferase 2D): Kabuki syndrome 1 (OMIM:147920, 4/4)
- MT-CO2 (mitochondrially encoded cytochrome c oxidase II): MELAS (ORPHA:550, very rare)
- ATP7B (ATPase copper transporting beta): Wilson disease (ORPHA:905, occasional); Wilson disease (OMIM:277900)
- MT-ND5 (mitochondrially encoded NADH dehydrogenase 5): MELAS (ORPHA:550, very rare)
- COL4A5 (collagen type IV alpha 5 chain): X-linked Alport syndrome (OMIM:301050)
- HBB (hemoglobin subunit beta): Beta-thalassemia major (ORPHA:231214, occasional); Beta-thalassemia intermedia (ORPHA:231222, very rare); Unstable beta globin chain variant disease (ORPHA:231226, occasional)
- COMT (catechol-O-methyltransferase): 22q11.2 deletion syndrome (ORPHA:567, frequent)
- RREB1 (ras responsive element binding protein 1): 22q11.2 deletion syndrome (ORPHA:567, frequent)
- MT-ATP8 (mitochondrially encoded ATP synthase 8): Kearns-Sayre syndrome (ORPHA:480, occasional)
- PTH1R (parathyroid hormone 1 receptor): metaphyseal chondrodysplasia, Jansen type (OMIM:156400)
- TBCE (tubulin folding cofactor E): Early-onset progressive encephalopathy-spastic ataxia-distal spinal muscular atrophy syndrome (ORPHA:496756); Sanjad-Sakati syndrome (ORPHA:2323, very frequent)
- ARVCF (ARVCF delta catenin family member): 22q11.2 deletion syndrome (ORPHA:567, frequent)
- MT-ND6 (mitochondrially encoded NADH dehydrogenase 6): MELAS (ORPHA:550, very rare)

Further genes annotated to more specific terms (2):
CDK4, GCM2
